# circulatory system development

Organism: Mus musculus
Source: miEAA, miRPathDB GO Biological process mature

microRNAs (3):
mmu-miR-133b-3p, mmu-miR-135a-5p, mmu-miR-135b-5p
